Organism: Sus scrofa
Source: Gene Ontology annotations
Aspect: cellular component
Evidence codes: IBA biological aspect of ancestor; IEA electronic annotation; ISS sequence or structural similarity

Genes annotated directly (7):
- APOE (apolipoprotein E): located in, IEA; ISS
- CD47 (CD47 molecule): is active in, IBA
- RHOA (ras homolog family member A): located in, ISS
- GPRC5B (G protein-coupled receptor class C group 5 member B): is active in, IBA | located in, IEA
- GPRC5A (G protein-coupled receptor class C group 5 member A): is active in, IBA
- ANXA1 (annexin A1): located in, IEA; ISS
- GPRC5D (G protein-coupled receptor class C group 5 member D): is active in, IBA

Genes annotated directly: located in, IEA (58):
- PROM1 (prominin 1)
- YBX1 (Y-box binding protein 1)
- ALDOA (aldolase, fructose-bisphosphate A)
- ABCB6 (ATP binding cassette subfamily B member 6)
- ACE (angiotensin I converting enzyme)
- RAB11A (RAB11A, member RAS oncogene family)
- GARS1 (glycyl-tRNA synthetase 1)
- HSPD1 (heat shock protein family D (Hsp60) member 1)
- SCNN1A (sodium channel epithelial 1 subunit alpha)
- SORD (sorbitol dehydrogenase)
- PLAA (phospholipase A2 activating protein)
- AOC1 (amine oxidase copper containing 1)
- DICER1 (dicer 1, ribonuclease III)
- CD9 (CD9 molecule)
- LAMP2 (lysosomal associated membrane protein 2)
- PMEL (premelanosome protein)
- AHNAK (AHNAK nucleoprotein)
- NSUN2 (NOP2/Sun RNA methyltransferase 2)
- FN1 (fibronectin 1)
- PKD1 (polycystin 1, transient receptor potential channel interacting)
- CD63 (CD63 molecule)
- NAGLU (N-acetyl-alpha-glucosaminidase)
- PKHD1 (PKHD1 ciliary IPT domain containing fibrocystin/polyductin)
- RAB4A (RAB4A, member RAS oncogene family)
- SCNN1B (sodium channel epithelial 1 subunit beta)
- EPCIP (exosomal polycystin 1 interacting protein)
- ITGA2B (integrin subunit alpha 2b)
- ACY1 (aminoacylase 1)
- RAB5B (RAB5B, member RAS oncogene family)
- ADAM15 (ADAM metallopeptidase domain 15)
- TMEM98 (transmembrane protein 98)
- CD81 (CD81 molecule)
- HSPA4 (heat shock protein family A (Hsp70) member 4)
- BAG6 (BAG cochaperone 6)
- SRI (sorcin)
- ICAM1 (intercellular adhesion molecule 1)
- SLC12A3 (solute carrier family 12 member 3)
- LOC100521743 (cubilin-like)
- HSPA8 (heat shock protein family A (Hsp70) member 8)
- SLC2A4 (solute carrier family 2 member 4)
- AQP1 (aquaporin 1)
- SLC9A3 (solute carrier family 9 member A3)
- CD86 (CD86 molecule)
- SERPINA5 (serpin family A member 5)
- CA4 (carbonic anhydrase 4)
- RAP2B (RAP2B, member of RAS oncogene family)
- TFRC (transferrin receptor)
- SNX18 (sorting nexin 18)
- AQP2 (aquaporin 2)
- FASLG (Fas ligand)
- SCNN1G (sodium channel epithelial 1 subunit gamma)
- EGF (epidermal growth factor)
- VASN (vasorin)
- XPNPEP2 (X-prolyl aminopeptidase 2)
- CD274 (CD274 molecule)
- H2AC6 (H2A clustered histone 6)
- SERPINE1 (serpin family E member 1)
- ACTG1 (actin gamma 1)

GO term: extracellular exosome
A vesicle that is released into the extracellular region by fusion of the limiting endosomal membrane of a multivesicular body with the plasma membrane. Extracellular exosomes, also simply called exosomes, have a diameter of about 40-100 nm.
Identifier: GO:0070062
Synonyms: exosome; extracellular vesicular exosome
Parent terms: is a extracellular vesicle
